# Noise-induced hearing loss

Organism: Homo sapiens
Source: DisGeNET, all sources
Class: Injury or Poisoning

Score 0.3 or more (22):
KCNE1, KCNQ1, KCNQ4, OGG1, TAOK1, MIR107, MIR10A, MIR130B, MIR183, MIR186, MIR200C, MIR30D, MIR30E, MIR99B, MIR325, MIR331, MIR339, MIR381, MIR429, MIR146B, MIR532, MIR190B

Score 0.1 to 0.3 (11):
BDNF, CNTN1, GJB2, ICAM1, CFI, IL6, SELL, TNF, ARC, NOB1, NUCLEOLIN

UMLS: C0018781
